# adenylate cyclase binding

Organism: Homo sapiens
Source: Gene Ontology annotations
Aspect: molecular function
Evidence codes: IBA biological aspect of ancestor; IEA electronic annotation; IPI physical interaction; ISS sequence or structural similarity

Binding to an adenylate cyclase.

Genes annotated directly (12):
- ADCY2 (adenylate cyclase 2): enables, ISS
- ADCY5 (adenylate cyclase 5): enables, ISS; IEA
- ADCYAP1R1 (ADCYAP receptor type I): enables, IEA
- ADRB2 (adrenoceptor beta 2): enables, IEA
- AKAP12 (A-kinase anchoring protein 12): enables, IPI with ADCY6 PMID:17081159; IPI with ADCY4 PMID:17081159
- AKAP5 (A-kinase anchoring protein 5): enables, IPI with ADCY6 PMID:17081159; IPI with ADCY4 PMID:17081159; IEA; IBA
- AKAP6 (A-kinase anchoring protein 6): enables, ISS
- CALM2 (calmodulin 2): enables, IPI with UniProtKB:P40136 PMID:11807546
- CALM3 (calmodulin 3): enables, IPI with UniProtKB:P40136 PMID:11807546
- CAP1 (cyclase associated actin cytoskeleton regulatory protein 1): enables, IBA
- CAP2 (cyclase associated actin cytoskeleton regulatory protein 2): enables, IBA
- GRIA1 (glutamate ionotropic receptor AMPA type subunit 1): enables, IEA

Identifier: GO:0008179
Synonyms: adenylyl cyclase binding
Parent terms: is a enzyme binding
